sialic acid transmembrane transporter activity
Canis lupus familiaris, Gene Ontology annotations

Enables the transfer of sialic acid from one side of a membrane to the other.

Identifier: GO:0015136
Parent terms: is a carbohydrate derivative transmembrane transporter activity
Aspect: molecular function
Evidence codes: IBA biological aspect of ancestor; IEA electronic annotation

Genes annotated directly (1):
- SLC17A5 (solute carrier family 17 member 5): enables, IBA; IEA
